# ZNF662 (zinc finger protein 662)

Organism: Homo sapiens
Source: ChIP-Atlas target genes
Method: ChIP-seq peaks within 5 kb of the transcription start site, averaged over public experiments; at most 1,000 genes are listed

Genes ranked by mean peak score (234):
STAT6, CASC3, LOC102724652, CRYAA, COL23A1, GTPBP6, FRG2C, DUX4, USP17L22, USP17L20, CYP4F11, MTRNR2L1, CCDC200, FRG2, WASF2, RPEL1, CDON, GPR137, CXCL2, FCMR, RUNX1, ARHGAP24, PARVB, PXK, NTNG2,
POLR2J3, FABP6, MAN2B2, TLCD5, PAXBP1, NPDC1, ENTPD2, LINGO1, CNOT3, KLRK1, NLGN3, CDC42EP4, SMAP2, COL6A1, FKBP5, ADARB1, CT45A9, CT45A8, CT45A2, OBSL1, INHA, FOXS1, NRSN2, PLA2G7, TEX19,
ZCCHC4, RASD2, NR2F1, COXFA4L2, JPH2, SPRING1, RNFT2, HEXIM1, ELOVL2, C3, WNT7B, PLEC, PARP10, THAP4, FSCN2, RAB5B, GAGE7, GAGE6, GAGE5, GAGE4, GAGE12I, GAGE12G, GAGE12F, GAGE12E, GAGE12D,
GAGE12C, GAGE12B, BCL9, GDF5, ITPKC, COQ8B, EPB41, SOX8, LMF1, SPACA6, LGR6, AHDC1, ASGR2, SLC22A12, SPAAR, NTN5, TRAF3IP2, SIM2, KRTAP21-2, ARSA, RASGRF1, NME1-NME2, NME1, SH3BP4, SPDYE14,
SPDYE10, LYST, UBE2QL1, BRWD1, YJU2, CDRT4, SPSB1, CYTH1, PLA2G6, RBFOX2, CASP7, OPRL1, LKAAEAR1, TXLNB, DLGAP3, JPH3, ZNF260, TSHZ2, GCNT2, KCNQ5, CASQ1, GALR1, ZNF527, STX6, TMEM98,
CHD4, TRMT112, PRDX5, PWWP3A, RORC, GAGE10, C2CD4D, SUPT7L, SLC4A1AP, RSPH4A, SLC25A23, RNASET2, CRB3, HOXB13, USP17L21, USP17L18, USP17L12, USP17L11, ADAMTSL2, C2CD2, ATXN7L2, SFSWAP, GBA1, PRRT4, BTG2,
TNFSF9, MDGA1, CAMKK1, IFNAR1, CPN2, SF3A3, CATSPERG, VWA7, MAP4, PFN3, B3GNT8, NUP155, ERVH48-1, SYT14, TGFB3, TBXA2R, IFT43, GOLGA6L4, GTPBP3, ANO8, ADAR, TMCC2, MUC1, USP17L15, SEMA6D,
ZNF233, ZC3HAV1, GAGE2C, GAGE2B, GAGE2A, MRPS2, PIERCE1, CAMK1, SLC39A11, ZNF573, SLC35E2B, OCA2, ATP12A, ODAD2, ARFGEF2, TMEM248, MPP2, CCDC59, DHDDS, LHB, CGB3, PWWP2B, ZNF383, GCK, ZNF566,
IGDCC4, SIPA1L2, PROZ, PIGL, NCOR1, BTN2A2, IPCEF1, CLDN14, EBI3, SAMD4B, GAGE12J, TFDP1, ZNF565, ZNF146, WSCD1, SURF4, C1QTNF8, PHLDB1, H4C15, H4C14, SLC6A6, RALGDS, RAB7B, CALML5, TTYH1,
TMEM114, SLC22A7, SLC19A1, ECE1, LPAR6, CIC, SEZ6L2, ASPHD1, ZNF850
